Phenotype: neurite development variant
Species: Caenorhabditis elegans
Database: WormBase phenotype annotations
Description: Variations in the progression of a neuronal extension (such as axons or dendrites) over time, from its formation to the mature structure compared to control.
Identifier: WBPhenotype:0000944
Parent terms: is a neuron development variant
Child terms with annotated genes: axon guidance variant (181); axon development variant (164); dendrite development variant (97); inhibition of synaptogenesis defective (7); axodendritic polarity variant (10)
Further genes annotated only to more specific terms: 318

Genes whose perturbation gives this phenotype (9):
- cam-1 (Tyrosine-protein kinase receptor cam-1): (allele) WBPaper00037046
- rfip-1 (FIP-RBD domain-containing protein): (allele) WBPaper00048760
- tiam-1 (DH domain-containing protein): (allele) WBPaper00049729
- unc-73 (CRAL-TRIO domain-containing protein;DH domain-containing protein;Rho guanine nucleotide exchange factor 26;Triple functional domain protein): (allele) WBPaper00049729
- unc-40 (Netrin receptor unc-40): (allele) WBPaper00041932
- egl-5 (Homeobox protein egl-5): (allele) WBPaper00048760
- cwn-2 (Protein Wnt-2): (allele) WBPaper00037046
- dsh-1 (DiSHevelled related): (allele) WBPaper00037046
- mec-15 (F-box/WD repeat-containing protein mec-15): (allele) WBPaper00059745
